# hsa03020 RNA polymerase

Organism: Homo sapiens
Source: miEAA, miRWalk Pathways mature

microRNAs (50):
- hsa-miR-320a-3p
- hsa-miR-155-5p
- hsa-miR-744-5p
- hsa-miR-615-3p
- hsa-miR-324-5p
- hsa-miR-331-3p
- hsa-miR-196a-5p
- hsa-miR-193b-3p
- hsa-miR-30d-5p
- hsa-miR-17-3p
- hsa-miR-16-5p
- hsa-miR-26b-5p
- hsa-miR-328-3p
- hsa-let-7e-5p
- hsa-miR-7-5p
- hsa-miR-1296-5p
- hsa-miR-186-5p
- hsa-miR-1229-3p
- hsa-miR-92a-3p
- hsa-miR-93-5p
- hsa-miR-99a-3p
- hsa-miR-1268a
- hsa-miR-484
- hsa-miR-149-5p
- hsa-miR-339-5p
- hsa-miR-421
- hsa-miR-1301-3p
- hsa-miR-34a-5p
- hsa-miR-10b-5p
- hsa-miR-374a-3p
- hsa-miR-652-3p
- hsa-miR-423-5p
- hsa-miR-769-3p
- hsa-miR-1260b
- hsa-let-7b-5p
- hsa-miR-324-3p
- hsa-miR-124-3p
- hsa-miR-455-3p
- hsa-miR-378a-5p
- hsa-miR-1180-3p
- hsa-miR-30a-5p
- hsa-miR-423-3p
- hsa-miR-24-3p
- hsa-miR-98-5p
- hsa-miR-454-3p
- hsa-let-7d-5p
- hsa-miR-10a-5p
- hsa-miR-1-3p
- hsa-miR-21-5p
- hsa-miR-365a-3p
